Organism: Homo sapiens
Source: Enrichr library TISSUES Curated 2025 (part 2 of 2)
Set type: genes or proteins expressed in a tissue or cell type
Resource: https://tissues.jensenlab.org/Search

Genes, continued:
ZMYND8, C1QTNF6, ABRAXAS2, CEBPA, FERMT2, CCN2, BMP7, GRHL1, SEC61B, ZFYVE26, TRMT10B, ST6GALNAC3, EMC6, CDCP1, SEC23B, PLPPR3, TXNDC11, SCOC, DCTN2, SCGB1D1, L2HGDH, RSAD1, TMEM74B, RPTOR, GXYLT1,
RBM12, RABAC1, MED14, WDR41, RPS4X, MCOLN1, ZNF71, SELENOW, ALKBH7, GRPEL1, FLII, SUPT4H1, SEPHS1, SPICE1, SORBS1, TANK, EPN3, RIPOR2, ZNF823, DSC3, NEBL, MATN4, USP39, PIK3R2, DYRK2,
ATIC, KIF20B, CAB39L, PTK7, INTS6, PIGU, CNOT10, GBGT1, DYDC2, MRPL34, ZNG1C, ZNF382, IL22RA2, AGTR1, NANOS3, PPL, DCD, CHST1, SGPP1, SLC7A1, ZNF613, FUCA1, GMPR2, COLEC10, CLN3,
SERPINA1, TGM2, PBK, TAF1C, ERBB3, CCNDBP1, TPM1, RARG, RHOJ, ARL5B, OPHN1, ZNF318, AKAP8L, SYNCRIP, WNT10A, ABHD13, DDX54, ATM, PSMB3, TEK, KARS1, MYH10, ENPEP, EHMT1, NCOA7,
PGAP1, TNFSF10, CLINT1, RNLS, KMT2E, LGALS1, NPM1, KDR, PSD4, CPVL, ZNF668, EDNRA, ZFHX3, PCMTD1, RALGPS2, RAB28, PABPC4, AKAP17A, ANXA5, UCKL1, BCL2A1, DNAJC1, LIPG, PSMD10, PDLIM7,
GRHL2, BCL9, GPR137, CALR, TTF1, CCNJL, PHLDA3, ANKRD46, KAT5, USP4, TACO1, MMP11, ALDH7A1, GLP1R, EDN1, SH2D3A, BTN3A3, TMEM45B, CUX1, CEP290, STRADB, HOXB2, SCO2, EXOC2, DLX6,
IGFBP1, CATSPERB, SLC22A11, FPGS, LBHD1, SPSB2, HTR7, FLYWCH1, SLC25A26, BLOC1S6, SPRTN, TIMM13, USP28, AK6, AIF1L, PSMC1, STYX, HERC6, ETS2, AADACL2, OSBP2, GTF2IRD2B, GPS1, MTERF2, PZP,
TMEM11, CLEC2D, PAAF1, WDR11, LAMTOR3, MDC1, VASN, SSU72, ANKRD36B, SDSL, GUCA2A, KIAA0319L, IFT57, MYLK, USP32, GIGYF2, GAL3ST4, CCN4, CD109, HDAC6, SPTLC1, ZIM3, ABI3, NOP9, TACC2,
EYA3, PSMA6, CTTNBP2, GRAMD2B, CEP63, DDB1, ZBTB33, NPHP3, ACTR1B, FECH, FAM53C, RPS11, ZCCHC7, USP53, ASTE1, RPRD2, DIDO1, L1TD1, AKT3, RPS17, MUC5B, ACVRL1, SLC38A1, NCAPD3, SRPX,
MED15, VPS54, HSPA1A, ZNF280C, TSC1, PTPRG, YIPF3, HELB, SERPINB2, MTUS1, FZD10, CDH5, NAPSA, PDZD2, COPZ1, ZNF449, PRPSAP2, HDLBP, LENG1, ABR, PKP2, CCAR2, ZNF549, POGZ, ABRAXAS1,
INPP5B, UXT, SYT8, GCGR, TBK1, ZKSCAN3, GABARAPL2, ZNF268, SPATS2L, TRMT6, TBC1D19, ELP2, PAPPA, RAP2C, SERPINE1, DNAJA3, PRPF3, QKI, NOSTRIN, UMODL1, PPARG, AMELY, ECSCR, UQCC3, UBQLN1,
DENND2A, POGLUT3, EHBP1, PRMT7, MID1IP1, ROBO1, GMPR, TACC1, RNF17, PHLDA2, ALCAM, SEPTIN11, KRT8, CCND2, SEC31A, JMJD6, GFER, VPS39, SORBS3, TRAM1L1, SLC39A9, ITSN2, UNKL, CGB8, GPX3,
MEF2A, SENP7, SLC25A46, C1QL1, KLHDC2, PLGRKT, UBXN7, MIDN, PPOX, TNFRSF25, LAS1L, ARMH4, TMEM80, GUCA2B, POLR3E, ZNG1A, OR7A17, KLHL25, ARPC1B, CDCA3, WDR75, TAC3, PODNL1, PPRC1, HEBP2,
USP1, EIF2A, SCD, NSMF, SDE2, IQSEC1, H3-4, TRIM43, IFFO1, DNAJB4, MMS22L, GUCY2C, MIS18BP1, GPR34, TRIM56, RAB8B, MTA3, AMOTL2, BIRC7, ZNF573, LMAN1, GAA, SENP8, TSG101, GANC,
MED4, TSPO, AGGF1, ACOT7, PLIN2, NUBP2, PGA3, CACHD1, USF1, ZKSCAN1, EWSR1, MAPKAP1, EPM2AIP1, NDFIP1, SPOCK3, ACTN1, SSX2B, MYC, ARTN, PBLD, EPHA1, PTPRE, DPF3, RHCG, HEY1,
MYADM, HOXB7, UBE2M, RNASE1, TEAD2, RAD54L2, LYSET, SOX6, VPS11, PSMD3, SLC43A2, SKIL, PSG3, SPRYD4, ATP5F1B, RPL32, RTKN2, PRSS23, CC2D1B, ZNF638, L3MBTL3, CALCRL, PLK1, SNIP1, TNFSF12,
USP46, APOBR, SUCLA2, USP48, MSX1, LRRC28, LVRN, XXYLT1, SACK1H, PSMD4, ECHDC3, BCL7A, CTSB, MTBP, HPS3, LCOR, SYS1, GPRC5B, PDE4DIP, PMM2, ZRANB1, IFNA2, CREB3L1, TIMM9, TMEM59,
WDFY2, NOL10, ARL6IP1, KRTAP26-1, THOC3, CEP57, BMPER, SLC25A36, WNT16, PELI1, NCAPD2, GAK, SEM1, TUSC2, PLCXD1, CCDC102A, CCDC170, MMP15, ABL2, NEIL2, MEF2B, PHC2, RNF214, ARHGAP27, TAF10,
REV1, TTYH1, HIGD1B, ENO2, PSME1, ERLN, CSE1L, WDR70, TNFRSF8, ZZZ3, IL36RN, MOV10, SCO1, EML2, PPHLN1, ANXA4, KHNYN, BRD9, NLGN4Y, TYW1, EIF4ENIF1, MLH1, EMC4, YAP1, STK26,
SLC68A1, SBF2, EFCC1, STT3B, CTNND1, GJB7, NGLY1, PPP1R13L, ORMDL3, AMOT, AMELX, GPR20, TIGAR, ADCK1, P2RY6, ARHGEF1, PGF, SNRNP48, PIK3R1, URB1, PI4K2B, CREG1, P2RX1, HGSNAT, RPS3A,
MRPL52, LPAR3, SLPI, AEBP2, PER1, OSMR, CD300LG, THUMPD3, UTP14A, SF3B5, TP63, EIF3K, EDC4, SLC29A2, XPA, VGLL1, MBTPS1, ATG9B, ARMC8, HTR1D, ERGIC2, KHSRP, LIMK1, BSDC1, RPS20,
OGFR, ACOT9, GREB1L, SREBF1, ZMYND11, PLXNA2, COL2A1, MYOF, KLF5, LDHA, KLHL8, UBXN4, XRN1, UBXN1, TAOK3, WWP2, CHSY3, TMEM43, NPFFR2, TRIM28, IL37, KISS1, PJA2, DMAP1, SHPK,
CHRNA9, SOAT1, UBE2I, CHTF18, RPS15, BCO2, TMTC2, MAP2K7, PLAC9, METAP2, NONO, SLIT2, DEPP1, MAN1A2, TRPC3, MEST, ATP1A4, FAH, PCGF2, APOL4, GINS4, SNAP23, CDK2, TM2D2, GPER1,
H2AC12, COQ10B, C5AR2, LRRC40, DNAJC10, PTGFRN, HSPBAP1, ADRB3, TET2, PSMC6, KNOP1, DROSHA, UNC45A, UBP1, LTN1, PFDN5, RBFA, DPP8, SLC44A2, PLCL2, CRTC1, ZNF420, WDR72, SHCBP1, MICAL1,
MAN1B1, GDPD3, CD46, ELSPBP1, HLCS, RBM14-RBM4, SPINT4, TPBG, MGMT, DNAJC4, BRCC3, RECQL, ARHGEF10L, MINDY3, TANC2, PSMD11, IL10RA, TELO2, SMC3, SSUH2, ZNF592, HNRNPD, SLX1B, INPP5F, CDKN1C,
NPAT, ZGRF1, XPO5, IQGAP1, PNO1, METTL3, CCDC22, ADCYAP1R1, RNF149, STX16, EVA1A, CSTF2T, MBNL3, MORF4L1, ZC3H13, YWHAZ, LGMN, EEF1B2, SMN2, NUDT14, RAD23A, RNF167, RPS23, CEBPD, SNX5,
XKRX, CAND1, RRM2B, INTS11, GALNT11, HS6ST2, ATP6V0A1, PEPD, DDX6, TNFRSF21, ZNF76, EHMT2, ABCB8, RIC8A, MYL12B, PSG2, NCSTN, MTO1, DDA1, FGF3, PSG5, MFAP3, PHYKPL, TRIM2, BCL2L11,
TMEM178A, PTGES3, NELFA, FRAT2, RPS14, CDK13, HSPBP1, MC5R, HNRNPR, FBXL3, IKBKG, SPOP, SLC35F6, CNOT2, TNFRSF1A, ZFP42, BLTP3B, TRPV6, THRB, CMBL, PLOD2, ADAM9, ZRANB2, PSMB1, QPRT,
ALPG, ABCB7, GALK2, RNF144B, CSNK1A1, LRBA, SMARCA2, AP4S1, TPCN1, BTN2A1, AHCY, SLC9A1, MUC20, CD274, OXSR1, TSPYL2, CCZ1B, GPD1L, SUGP2, TDP2, PLA2R1, UBTF, CHEK1, ABCB6, UNC13D,
RUVBL2, SUMO1, CBX5, TMEM150A, SLC25A5, WDR55, NHS, DHX15, CENPC, ALS2CL, GBP4, PSMB4, CTSA, NXT1, HS3ST3B1, GPR31, AKR1B10, LAMP1, UBA3, ZNF358, MCTP2, DENND2D, RIPK4, CCNL2, ANAPC4,
TMEM139, DIMT1, SMTN, MPHOSPH10, B4GALT4, ARL4A, LEPROTL1, FGF8, MAFF, SETD5, ARRDC4, NT5E, MIER3, SYNJ2BP, IFT74, RUSC1, WDR5B, CBX8, HSPA4L, L3MBTL2, OGFOD3, OLFML1, PLEKHA5, NRDC, PPP2R5D,
CSRNP3, MMRN2, PSMD8, STMN1, LTK, TCEA2, PDXP, MMADHC, RXFP1, RHOT1, PRRG3, ZC3H15, FRS3, CARD19, POGLUT1, PHACTR3, PCP4, DSCC1, TENT4B, PLAGL1, MIA, GFM1, RPS19, LRRC8E, STEAP3,
SLC66A3, DIO3, AASDHPPT, SELENOK, RGS12, NRDE2, COL23A1, PSG11, CCDC120, BEND5, CXCR1, SDHA, CHPT1, MAPK6, SLC7A6, MECOM, PLSCR1, PRR13, ZNF529, ZNF7, COPS3, SLC25A2, GOLGA8B, FANCA, CUL5,
NUMB, ECHDC2, SORBS2, ABCF3, USB1, CMAS, TMEM39B, CD36, POLE, RPS18, LGR5, RNASEH1, TEX22, ADPRM, CPM, NACA, HECA, SLC29A3, CLCN7, CDC42EP1, SNRNP200, LPL, NOA1, PTGR2, PUDP,
DACT2, SAMD4A, SLC16A10, AZIN2, NECTIN3, DYNLT3, SMN1, SPIN2B, TCF7L2, SLC40A1, NPR1, ABCF1, NAV2, TLCD1, KCNMB3, PAPOLG, SRPRA, FBXO27, PAK4, ANKHD1, LYPD5, PFKP, PTN, RTN4, FN3KRP,
GGT5, UNC93B1, NSUN2, DIO2, SSX2, SYTL5, CLCF1, GORASP1, ATP1B3, NIFK, ANO6, ACTR3C, DYNLT4, UBN2, HDHD5, ANKRD26, UNG, PRPF39, ERC2, ZCWPW1, ZGPAT, GM2A, PALM2AKAP2, ACE, TRIML1,
KANK4, EIF2AK1, JMJD1C, PSMB7, LIMS2, DHRS12, PSMC4, EGFR, RARS2, DST, ACOX1, GLS2, CABIN1, PSMA2, BUB1, UBA2, NPHP1, TADA1, UBA1, TLE2, THRAP3, SYNJ1, COL18A1, PALB2, ZNF322,
ZNF805, LHX4, EIF6, COG3, TEX261, LAMTOR2, KIF26B, ELOVL6, ALG10B, ACER3, CCPG1, STAT3, ATP6V0E2, SHFL, DYNLRB1, NCF1, LRRC41, MAGEA12, ZNF530, UPP1, BMP1, SNRNP70, NUDCD3, TRMT2B, COA1,
CMKLR1, FOXO3, PRG2, SERPINB8, CPNE8, TGFB3, NIPAL1, POLR1A, VAMP1, UTP4, AGTPBP1, FAM124B, CFAP410, GCNT1, EIF1AX, SLC29A1, SELPLG, RIC1, ZCRB1, DARS1, SLC7A11, ASDURF, ENDOD1, WRN, FEZF2,
RPS8, PIP4K2A, RIOK2, IL1RAP, PNISR, TET1, EXO1, ANGPTL4, PAMR1, RIPOR1, ZNF513, CAPZA1, CHAMP1, SLC4A9, TAF15, VGLL4, DUS3L, CES1, CHRAC1, REEP3, IGFBP4, CASP8AP2, TTC7B, UTP3, DHX30,
CCDC80, PGGT1B, FYN, EDEM3, ATRAID, MFAP4, PSMC3, TRIM40, AKTIP, SUMF2, CXXC5, UNC119B, HSP90AA1, SPATA6, TBC1D15, DLK1, SLC41A2, UBE2B, LPAR6, CYREN, RPE, NCOA2, SOX13, AURKC, TDP1,
PTCD1, NEMF, SF3B2, PCOLCE, PPP4R3A, NTAQ1, EPS8, RAD18, GOLGA3, FOXRED1, FANCI, APOM, EFL1, ISYNA1, CUTA, RAB3GAP1, RBM41, STK17B, SEMA4A, ZBTB14, SAP30L, DCXR, TMEM14B, RANBP10, PCDHB11,
JAG1, NSUN5, ADGRG6, NDUFA10, SIRPB1, EDN3, INSIG1, TMEM140, TMED7, DYNC2H1, PARP2, TNFSF13B, THTPA, SRFBP1, DUSP18, DIRAS3, USP36, TFCP2L1, PPP1CC, COMMD8, ACD, VPS35, TRMT61B, CNNM2, DDX20,
PAICS, NKIRAS2, LEFTY2, PLS3, GATA2, VAMP7, PRPF40A, SYCP2L, HPS1, PPFIA1, UBN1, GPR157, RUVBL1, PLTP, KIFAP3, H2BC13, PVR, PSMG4, ANKS6, TUFM, MADCAM1, CTAG2, GPR75-ASB3, NDOR1, PDCL,
LAP3, WNT5A, CYB5B, FUT8, PKN1, TCAF1, LOXL1, RELL2, ATP2B4, PACS1, TXNDC17, ERVFRD-1, CDKN1B, RFC3, ENG, PTPRB, DENND4C, VGF, CD34, MAEL, PLOD1, UBAC2, CALM3, IGHMBP2, DGCR2,
UBE2J2, SLC7A5, SERPINB6, MOCOS, HNRNPU, RNF25, SNX2, PLAT, LIF, SNX18, WDR1, SLC4A7, LAMC2, ACOT4, ZNF19, UCHL5, MYORG, SLC12A6, MEAF6, GNL1, KCNE5, ZC3H11A, AKT2, SFSWAP, SCFD1,
ZC3H14, BAIAP2, TEDC1, PCNA, ZNF775, ARPC5L, COL16A1, DNAH7, HYAL2, KANSL3, BATF2, PGM3, MAPK11, ERRFI1, RFK, BTN3A2, CNN3, ANKRD16, OTUD6B, PDS5B, EXOC7, KLHL42, CALCA, CTNS, MXRA8,
ZNF367, METTL9, PTPN1, PEX19, DSTYK, WASHC4, GALNT15, RAB14, ATG101, FCGR2B, WIPF2, ICAM4, GNAQ, ACTG1, GTF2IRD1, CLCN2, SMAD6, TXN2, TRIM58, OXLD1, MAP4K2, MACROH2A1, ZNF432, SNRPD2, PLPP7,
EIF3G, PHPT1, ERLEC1, PRRG1, ING5, VPS72, CEP20, KCNJ6, PDE6D, ZNF83, RANBP6, FAM50A, SRSF8, ST6GAL1, GTF2F2, RARB, BCKDK, NUP214, STAU2, KCNIP2, TCOF1, ACP5, TNFSF18, AK3, XBP1,
TAPBPL, HPGDS, HAVCR2, DCAF13, RTF2, TOR2A, HNRNPDL, ATP13A2, MED29, UQCRC1, ENPP1, LOXL4, ARL8A, METTL18, CD248, UGDH, AK8, PIKFYVE, HNRNPLL, TMUB2, APOL2, ECD, SLC35A3, PPID, CNOT4,
STS, EMD, HNRNPH3, ATOH8, TFRC, ARHGAP4, ADAM12, WNT6, EXT1, COPS4, H4C15, RESF1, ZDHHC18, PARD6B, TNFAIP8, CPSF7, KLHL22, CCNE1, IQGAP3, PLA2G4F, TUBB, MYLIP, USP47, TMBIM1, CD19,
TNS4, TRA2B, SRD5A2, FARP2, RORA, EPHX2, SNAP47, ADGRE1, AUTS2, DNAJC13, HBG2, PARD3, SIL1, TMEM205, TNFSF15, HMGA1, PAF1, WDR73, BAZ2A, CNTRL, VWA1, PTRH1, DHX32, SNX27, DAGLB,
HUWE1, FTSJ3, LARP4, CRTAP, PDE5A, TAPT1, ARB2A, FAM76B, ARHGEF6, QRICH1, MIPOL1, EFEMP2, RNASE3, SLITRK6, ECI2, RPL15, NT5DC3, PGA5, LOXL2, PGA4, ZNF444, ARRDC3, TTLL4, UBASH3B, SMAD3,
PRELID1, CTSC, SMG1, DDX19A, SRRT, TPM4, CRH, NR1H2, TBCB, ARL5A, TM7SF3, CHFR, GET4, CDK16, NUDT8, PSPC1, SUCLG2, NAPRT, CDYL, RIMBP2, PDLIM5, MTX1, S100A6, FOXB1, KCNK5,
EPX, CD69, TIGD5, PPDPF, SLC52A3, STAT1, SMC1A, DDX28, MAVS, STK38, KDSR, COQ7, D2HGDH, KLRD1, HSD17B12, PCCB, ATF5, AFDN, ASIC3, PPM1G, PRKAR2A, IFI30, MAP3K3, CLEC3B, CLK3,
RAD23B, DDX41, GGT1, ARMCX2, PRPF8, CSF3R, UBXN2A, RBPMS, E2F5, LMNB1, LAMA2, DFFA, PTGS2, TGM1, ABHD14B, WWC2, RIPK1, SOCS5, MTERF4, INPP5E, TPT1, TRAPPC13, ABCA9, TMEM161B, CORO1B,
CHURC1-FNTB, COPS7A, NUDT4, XPO1, NANOG, TRIM51, THOC2, KCTD14, TRIM32, AHDC1, IL17RA, SPPL2A, DLX4, SPON2, PTK2, DHX34, WWOX, ALKBH4, KAT7, KBTBD8, RHBDF1, MCOLN3, MRGPRF, NEDD9, SH3BGRL2,
RBL2, HNRNPF, CETN2, SUSD1, TINF2, AFF2, OSBP, CENPO, TMPO, CSGALNACT1, ITGB3, GSK3B, FBLN5, DHX9, SGCB, CHID1, TAF11, RPS12, CTPS2, ZNF654, DET1, ADRB2, ZNF839, A2M, SOD1,
ILF3, COL6A3, SULT1A4, OGFOD2, SLC30A7, IGDCC3, SLC11A2, TFEC, P2RX2, C1D, MSLN, PDE8A, OSGEP, PTRH2, TFB2M, PECR, BBS2, GP1BA, WRAP53, GNB4, USP34, CDCA8, GPC3, CD209, ACBD3,
FCHO2, SDR9C7, MCM10, COL4A5, RASSF7, HMOX2, UBA52, BPTF, PMEPA1, ZNF430, CCND1, YTHDF1, WNT4, IPO4, COX15, AMPD2, TMEM176B, ZNF614, ABHD2, NASP, DUSP5, GON7, PIGT, SLC39A8, GPN1,
CHMP1A, ANTXR2, EHD2, FNDC3B, PXDN, KCTD3, DYNC1LI2, ILKAP, CHGA, SART1, CYB5R2, MBOAT2, OTULINL, ZNF26, COL3A1, ORC4, ERVW-1, EPC2, PRSS36, DCP1A, DEGS1, ATRX, GATA3, COX4I2, FZR1,
ZXDC, MREG, GPR82, RAB5A, PPP1CB, ZNF446, SNRNP40, TRAPPC3, XPOT, RPS26, PRXL2A, RBM22, NCAPG, DRAM1, UBC, ZC3H7A, BCHE, IPO9, CEP72, METTL13, LRRFIP2, GDF15, GIMAP6, TLL1, MTERF1,
HNRNPA0, DNAJB1, NANS, ELOA, CMTM3, TXLNA, DOCK1, SLC8A1, MIGA2, RNF126, ABLIM1, GLIS1, PAXBP1, MKRN1, FTL, TGOLN2, TTC39A, LARP1, SPARC, PNCK, MNT, BRD4, GTF2H4, TNKS2, SRSF1,
SNX1, XCL1, POLE2, NIN, EDNRB, CBX3, TMEM128, IRAK1, SLTM, TMEM14C, KMT2C, TMEM192, JPT1, SNAPC3, UCHL3, UPF1, PAX4, YPEL1, LYPLA2, SAV1, SPAG5, ATE1, RPAIN, LYPD3, SPNS1,
PRDM10, CASP4, AUNIP, RAB15, ADGRG7, TMEM119, HSD17B7, PNPLA8, CAMKK2, PGAP3, NOB1, NGDN, ZCCHC17, SNRPG, NPS, SYNM, BOC, PSMC5, FHL2, SERPINB13, CERT1, TRIM6-TRIM34, SHTN1, BABAM1, THSD4,
PI3, RAB6A, CNOT12, RALGDS, NECTIN4, SRPX2, HAP1, HTRA1, RPLP1, NSMCE4A, UACA, ING4, CDKAL1, NCAPH, KIR2DL3, SNRNP27, GTF3C4, TAGLN2, NUCKS1, MMP26, HOXB9, ADAR, NDRG3, CALML4, RNASE11,
GNLY, LARP4B, MMP14, GLB1, EPYC, IGF1R, LRPAP1, ATRIP, GTF3C1, HACL2, GLIPR2, SRRM2, PTGDR2, CNN1, AVEN, ITPA, DENND5A, TMEM248, HERPUD2, DOCK11, LUC7L3, TMEM177, THSD1, CCKBR, MNAT1,
FSTL3, JAM2, NCCRP1, NHLRC3, DEPDC1B, ILRUN, CASKIN2, PBX2, RALY, TUBA1B, DTNBP1, GDAP2, ZDBF2, LHX2, PNKD, RHPN2, COL15A1, ZNF24, CDK11B, CST3, FGD5, HGS, PDCD6IP, SSB, KIFC3,
CHST2, POMGNT2, TUT4, ARMC1, HAND2, FAABTP, CCNH, AHR, GUCY1A1, TENT5B, POU2F3, SWSAP1, SVEP1, TVP23B, BCKDHB, YWHAQ, ITLN1, OSR2, PHF10, RPS16, JHY, TOLLIP, RAD50, KCNH1, TBL1XR1,
ISY1-RAB43, NECAB3, GP1BB, SLC6A15, NIPAL3, RNASEH2A, MS4A4A, MBIP, HMGN4, LDLR, FAM220A, MAP1B, NID2, CHD3, NAF1, TRMT13, DGKE, SLFN5, ZNF383, PLEC, FXYD6-FXYD2, MORC4, ARFGAP3, UBAP2L, NT5C2,
PLAGL2, RALGAPA1, PSMD7, INPP5A, INA, RAB7A, LRIF1, CELF4, CCN3, NCAPH2, CAMTA2, EXPH5, ABHD8, EIF4EBP2, FLRT3, RBM33, TACR1, RPS5, CA5A, PPP2CA, ANGPTL1, RRM1, VSIG4, CYSLTR2, ESRP2,
METTL5, GSKIP, ADRB1, NOTCH4, SSR1, DLX3, CSF1R, CHEK2, NEK6, DHPS, GINS2, CYTH3, ARHGEF39, PCCA, PRSS8, KANK3, NLRX1, ENOX1, SEMA3F, ST3GAL4, HOXB3, GDNF, CGNL1, ZSWIM8, GCNT2,
PTPN6, SH3RF1, ARAF, F5, PSMA1, ZDHHC16, MRPL42, TLE5, PDIA3, GHR, NDRG1, SRSF6, NOSIP, RBM5, POT1, STUB1, ROCK1, NDUFA13, FEM1B, SLC17A5, NKAP, SSBP2, HDGFL2, TRIR, HEATR1,
NEK2, PCSK6, CLPP, CLDN6, OSBPL1A, AAGAB, UBE3A, ARFRP1, H1-1, SCN3A, MUC5AC, AGPAT5, ARHGEF5, ZNF160, VPS53, FMO5, YY1AP1, SHB, DUSP12, RHOBTB1, OCLN, SERINC5, EIF2D, YIF1A, NUP88,
NEMP1, NRM, TMC5, KLF11, FBXO5, GSR, DPP9, XRCC3, SH3D19, COL7A1, FMOD, ACSF3, DAG1, PLPBP, NNAT, PSMA7, NHERF2, H1-0, ITSN1, CIAPIN1, ASAP2, BAHCC1, EHD4, ZBTB40, CCNC,
TIPIN, SCCPDH, DCLRE1C, UXS1, MEAK7, SESN1, MEX3D, ZNF746, CAPN1, MAOA, ZNF480, PRELID3B, ACVR1, IDH1, ACKR2, TMEM35A, PHYHD1, NFX1, SVIL, HMG20B, ZNF682, MAF, PRPF18, ZNF581, CFAP298,
MARCHF7, EPS8L1, FLAD1, ZNF184, POLR1E, HBS1L, TCF21, RAD54B, GPCPD1, RBCK1, ESR1, SLC16A5, FOLR2, POMP, DOCK7, TP53BP1, MCL1, KMT2A, TMEM154, DISP1, CCSER2, BSPRY, AGFG2, S1PR3, SERTAD3,
CGB3, ZNF770, FBXW7, CAVIN1, CFLAR, PSMB5, CWC22, CSRP1, ADSL, CHCHD7, UIMC1, DCLRE1B, PLBD1, PPARD, NAIF1, NRK, MSH2, DAPK1, RSPO3, CDC42, DCPH1, MBD4, CFL2, RBFOX2, EFTUD2,
VPS26B, SIRPG, SARDH, YBX3

Set: EMBRYONIC STRUCTURE
